Organism: Xenopus laevis
Source: Gene Ontology annotations
Aspect: molecular function
Evidence codes: ISS sequence or structural similarity

Genes annotated directly (2):
- coq9.S (coenzyme Q9 S homeolog): enables, ISS
- coq9.L (coenzyme Q9 L homeolog): enables, ISS

Further genes annotated to more specific terms (6):
rbp4l.L, opn5.L, rbp4.S, rbp4.L, rho.2.L, opn5.S

GO term: isoprenoid binding
Binding to an isoprenoid compound, isoprene (2-methylbuta-1,3-diene) or compounds containing or derived from linked isoprene (3-methyl-2-butenylene) residues.
Identifier: GO:0019840
Parent terms: is a lipid binding
Child terms with annotated genes: retinoid binding (6)
